Organism: Homo sapiens
Source: Probes & Drugs

Targets (6):
- MEN1 (menin 1): biochemical pActivity 4.6
- MMP2 (matrix metallopeptidase 2): biochemical pActivity 4.08
- FFP: biochemical pActivity 4.05
- F2 (coagulation factor II, thrombin): biochemical pActivity 4.46
- PSMD14 (proteasome 26S subunit, non-ATPase 14): biochemical pActivity 4.41
- KMT2A (lysine methyltransferase 2A): biochemical pActivity 4.6

Compound: WAY-634923
